GO term: eukaryotic initiation factor eIF2 binding
Species: Sus scrofa
Database: Gene Ontology annotations
Description: Binding to eukaryotic initiation factor eIF2, a protein complex involved in the initiation of ribosome-mediated translation.
Identifier: GO:0071074
Parent terms: is a translation initiation factor binding
Aspect: molecular function
Evidence codes: IBA biological aspect of ancestor; IEA electronic annotation

Genes annotated directly (5):
- EIF5 (eukaryotic translation initiation factor 5): enables, IBA
- I3LLC8: enables, IBA
- PPP1R15B (protein phosphatase 1 regulatory subunit 15B): enables, IEA
- NCK1 (NCK adaptor protein 1): enables, IEA
- PPP1R15A (protein phosphatase 1 regulatory subunit 15A): enables, IEA
